# N-acetyllactosaminide beta-1,3-N-acetylglucosaminyltransferase activity (GO:0008532)

Organism: Mus musculus
Source: miEAA, GO Annotations indirect mature

microRNAs (22):
mmu-miR-1b-5p mmu-miR-297a-5p mmu-miR-297b-3p mmu-miR-297b-5p mmu-miR-297c-5p mmu-miR-329-3p mmu-miR-362-3p mmu-miR-381-3p mmu-miR-466a-3p mmu-miR-466b-3p mmu-miR-466c-3p mmu-miR-466d-3p mmu-miR-466e-3p mmu-miR-466f-3p mmu-miR-466i-3p mmu-miR-466m-3p mmu-miR-466o-3p mmu-miR-466p-3p mmu-miR-467f mmu-miR-467g mmu-miR-539-3p mmu-miR-669f-3p
